Organism: Homo sapiens
Source: DisGeNET, curated associations
Class: Pathologic Function

Associated genes (4):
- PRL (prolactin): score 0.30; CTD; 2 papers
- PTGER1 (prostaglandin E receptor 1): score 0.30; CTD; 1 papers
- PTGER2 (prostaglandin E receptor 2): score 0.30; CTD; 1 papers
- PTGER4 (prostaglandin E receptor 4): score 0.30; CTD; 1 papers

Disease: Physiological Sexual Disorders
UMLS: C0237873
